Gene list: PMC8329524-Data Sheet 1.docx-0-Down-regulation
Species: Homo sapiens
Database: Enrichr library Rummagene signatures
Study: PMC8329524
Set type: gene sets mined from supplementary tables of open-access papers
Resource: https://rummagene.com/

Labelled down (87):
- ADH1A (alcohol dehydrogenase 1A (class I), alpha polypeptide)
- ADH1B (alcohol dehydrogenase 1B (class I), beta polypeptide)
- ADH1C (alcohol dehydrogenase 1C (class I), gamma polypeptide)
- BBX (BBX high mobility group box domain containing)
- BRCC3 (BRCA1/BRCA2-containing complex subunit 3)
- CAP2 (cyclase associated actin cytoskeleton regulatory protein 2)
- CARM1 (coactivator associated arginine methyltransferase 1)
- CBX6 (chromobox 6)
- CD63 (CD63 molecule)
- CDK19 (cyclin dependent kinase 19)
- CLN5 (CLN5 lysosomal BMP synthase)
- COX17 (cytochrome c oxidase copper chaperone COX17)
- COX5B (cytochrome c oxidase subunit 5B)
- COX7C (cytochrome c oxidase subunit 7C)
- CSNK2A2 (casein kinase 2 alpha 2)
- CTSZ (cathepsin Z)
- CXXC5 (CXXC finger protein 5)
- DACT3 (dishevelled binding antagonist of beta catenin 3)
- DIMT1 (DIM1 rRNA methyltransferase and ribosome maturation factor)
- DUSP3 (dual specificity phosphatase 3)
- FHOD1 (formin homology 2 domain containing 1)
- FKBP5 (FKBP prolyl isomerase 5)
- FOXO1 (forkhead box O1)
- GFOD1 (Gfo/Idh/MocA-like oxidoreductase domain containing 1)
- GGNBP2 (gametogenetin binding protein 2)
- GMDS (GDP-mannose 4,6-dehydratase)
- HES6 (hes family bHLH transcription factor 6)
- HIGD1A (HIG1 hypoxia inducible domain family member 1A)
- ITGA10 (integrin subunit alpha 10)
- ITGB1BP1 (integrin subunit beta 1 binding protein 1)
- JAG1 (jagged canonical Notch ligand 1)
- KLF9 (KLF transcription factor 9)
- LIMCH1 (LIM and calponin homology domains 1)
- LSM2 (LSM2 homolog, U6 small nuclear RNA and mRNA degradation associated)
- LSM3 (LSM3 homolog, U6 small nuclear RNA and mRNA degradation associated)
- MAGOHB (mago homolog B, exon junction complex subunit)
- MAOA (monoamine oxidase A)
- MCAM (melanoma cell adhesion molecule)
- MPC2 (mitochondrial pyruvate carrier 2)
- MRAP2 (melanocortin 2 receptor accessory protein 2)
- MSTN (myostatin)
- MT1X (metallothionein 1X)
- MT2A (metallothionein 2A)
- NDUFS3 (NADH:ubiquinone oxidoreductase core subunit S3)
- NECAB3 (N-terminal EF-hand calcium binding protein 3)
- NFIA (nuclear factor I A)
- NPTX2 (neuronal pentraxin 2)
- NR2F6 (nuclear receptor subfamily 2 group F member 6)
- PA2G4 (proliferation-associated 2G4)
- PALLD (palladin, cytoskeletal associated protein)
- PCMT1 (protein-L-isoaspartate (D-aspartate) O-methyltransferase)
- PGRMC1 (progesterone receptor membrane component 1)
- PPP1R12C (protein phosphatase 1 regulatory subunit 12C)
- PPP1R3C (protein phosphatase 1 regulatory subunit 3C)
- PRUNE2 (prune homolog 2 with BCH domain)
- RBIS (ribosomal biogenesis factor)
- RBPMS2 (RNA binding protein, mRNA processing factor 2)
- RCAN2 (regulator of calcineurin 2)
- RPL10A (ribosomal protein L10a)
- RPL21 (ribosomal protein L21)
- RPL24 (ribosomal protein L24)
- RPL26 (ribosomal protein L26)
- RPL26L1 (ribosomal protein L26 like 1)
- RPL35A (ribosomal protein L35a)
- RPL39 (ribosomal protein L39)
- RPL7A (ribosomal protein L7a)
- RPLP0 (ribosomal protein lateral stalk subunit P0)
- RPLP0P6 (ribosomal protein lateral stalk subunit P0 pseudogene 6)
- RPS17 (ribosomal protein S17)
- S100A4 (S100 calcium binding protein A4)
- SBSPON (somatomedin B and thrombospondin type 1 domain containing)
- SCRG1 (stimulator of chondrogenesis 1)
- SERPINA3 (serpin family A member 3)
- SMU1 (SMU1 DNA replication regulator and spliceosomal factor)
- SMYD4 (SET and MYND domain containing 4)
- SUN2 (Sad1 and UNC84 domain containing 2)
- SYNC (syncoilin, intermediate filament protein)
- TIMP4 (TIMP metallopeptidase inhibitor 4)
- TMED4 (transmembrane p24 trafficking protein 4)
- TMEM14A (transmembrane protein 14A)
- TMEM181 (transmembrane protein 181)
- TRPC1 (transient receptor potential cation channel subfamily C member 1)
- TSEN15 (tRNA splicing endonuclease subunit 15)
- WDR82 (WD repeat domain 82)
- XPA (XPA, DNA damage recognition and repair factor)
- ZNF462 (zinc finger protein 462)
- ZNF575 (zinc finger protein 575)
